# Kinome_1199

Organism: Homo sapiens
Source: DSigDB
Evidence: kinase inhibitor profiling, Roche panel

Targets (11):
- AURKB (aurora kinase B): Ki 3.98107 nM
- CLK4 (CDC like kinase 4): Ki 12.5893 nM
- FES (FES proto-oncogene, tyrosine kinase): Ki 10.0 nM
- GSK3A (glycogen synthase kinase 3 alpha): Ki 3.98107 nM
- GSK3B (glycogen synthase kinase 3 beta): Ki 7.94328 nM
- HIPK2 (homeodomain interacting protein kinase 2): Ki 12.5893 nM
- MAP4K2 (mitogen-activated protein kinase kinase kinase kinase 2): Ki 5.01187 nM
- MAPK8 (mitogen-activated protein kinase 8): Ki 5.01187 nM
- MAPK9 (mitogen-activated protein kinase 9): Ki 2.51189 nM
- NEK4 (NIMA related kinase 4): Ki 12.5893 nM
- PLK4 (polo like kinase 4): Ki 12.5893 nM
